GO term: actin-based cell projection
Species: Danio rerio
Database: Gene Ontology annotations
Description: A cell projection supported by an assembly of actin filaments, and which lacks microtubules.
Identifier: GO:0098858
Parent terms: is a plasma membrane bounded cell projection; part of actin cytoskeleton
Child terms with annotated genes: podosome (16); microvillus (24); filopodium (43); stereocilium (18)
Aspect: cellular component
Evidence codes: IBA biological aspect of ancestor

Genes annotated directly: is active in, IBA (6):
abi1b abi3a abi3b abi1a abi2b abi2a

Further genes annotated to more specific terms (86):
antxr1d, tenm2a, afap1l1a, adgrv1, dnm3a, ctnna1, enah, zgc:158689, dbnlb, palld, abitram, mtm1, myo1cb, pcdh15a, osbpl3a, ppp1r9a, ppp1r9ba, fscn2a, myo6b, myo7aa, espnlb, sh3gl1b, inppl1a, enpp7.1, slc7a11,
nav3, amotl2b, asap1a, antxr1c, tspearb, cttn, si:ch211-176g13.8, myo1ca, palm1a, dnm1b, sh3pxd2aa, prom1b, pleca, pdzd7b, osbpl3b, otop1, inppl1b, msnb, sh3gl1a, myo3a, baiap2a, antxr1a, ppp1r9alb, espnla, shtn1,
prom1a, baiap2b, myo1f, espn, myo6a, antxr1b, fscn1b, pcdh15b, nherf1b, sh3pxd2b, cd44a, samd14, farp1, tspeara, palm1b, igf2bp1, myo1ha, cd44b, enpp7.2, myo1d, ripor2, ppp1r9ala, tenm2b, myo7ab, gap43,
afap1l1b, myo1g, cdh1, ngdn, msna, amotl2a, whrna, scin, cib2, ctnnb1, vaspb
